Organism: Arabidopsis thaliana
Source: Gene Ontology annotations
Aspect: molecular function
Evidence codes: IBA biological aspect of ancestor; IPI physical interaction

Genes annotated directly (2):
- AT2G32760 (UV radiation resistance-associated protein): enables, IPI with VPS34 PMID:29184027
- ATG6 (AUTOPHAGY 6): enables, IBA

GO term: phosphatidylinositol 3-kinase binding
Binding to a phosphatidylinositol 3-kinase, any enzyme that catalyzes the addition of a phosphate group to an inositol lipid at the 3' position of the inositol ring.
Identifier: GO:0043548
Synonyms: phosphoinositide 3-kinase binding; PI3K binding
Parent terms: is a protein binding
Child terms with annotated genes: phosphatidylinositol 3-kinase catalytic subunit binding (1)
